Organism: Homo sapiens
Source: ChEA3 tissue library, pancreas
Content: genes co-expressed with the factor in samples of this tissue

Co-expressed genes (300):
IRX3, SIX1, PRRX2, TFAP2A, DHFR, ALDH4A1, GINS4, ACOT7, TUFM, NUF2, MCM7, LMNB2, HMMR, RUVBL2, FOXD2, DTL, ICAM5, NDC80, EPOP, UCK2, UHRF1, SLC5A6, DNAAF5, SAPCD2, KIF22,
NEK2, MCM6, KIF20B, FAM86JP, CDCA7, ATP6V1B1, MCIDAS, CYB5B, GPSM2, TTK, DFFA, NUSAP1, CBY2, ATAD3A, COLGALT1, SHCBP1, INTS13, PLEKHF1, NCAPG, HASPIN, KIF2C, CDC25B, FNDC10, HOXB8, BCL2L12,
PARPBP, NOB1, GREP1, TRIP13, CDC25C, IL27RA, CDCA2, RUMY3, MND1, SPACDR, COL6A4P1, ZMYND19, KIF14, RAET1K, LBX2, DLX1, LAS1L, AC083899.3, MYC, NDC1, DLGAP5, PFAS, RUVBL1, NDE1, CPSF4,
ERCC6L, OTX1, CARM1, CHEK2, SMC4, PRPS2, CALML5, TUBG1, AHCY, CCNA2, ASPM, GML, NCAPD2, NKX2-5, ZNHIT1P1, SHC3, CDC45, BUB1, KIF18A, CKAP2, RAD51AP1, ANKRD13B, RRP1B, KIF11, ZP3,
DEPDC1, UBE2C, SHMT1, THOC3, GINS1, PIMREG, CDT1, PLK4, SMC2, CENPI, SLC5A3, SIX4, LGALS7B, APOBEC3C, NACC1, DLX4, DUXAP8, NCAPH, MRPL4, RCC1L, MSH2, TOMM40, HDGF, ZC3H18, CCNO,
RFWD3, C5orf34, PBK, NRROS, FASTKD4, SEMA3A, ZNF887P, BTN2A3P, TROAP, PAICS, KIF4A, ERFE, MYBBP1A, GNL3LP1, KIF18B, LMNB1, DNTTIP1, NR2F1, BUB1B, TCOF1, RAD54L, EME1, ENTREP3, MRPL37, KIF20A,
GART, PLBD1, TP73, ZMYM1, PCOLCE2, RP11-329A14.1, NOP2, CASTOR1, RDM1, HJURP, PMPCA, RFC3, AURKB, WDR75, SLC7A5P1, MEPCE, SLC16A1, RUMY1, RAD51, ATIC, MCCC2, RCC2, TYMS, AUNIP, RFC2,
LIN9, ERCC1, MTFR2, AURKA, RP11-424C20.2, PSRC1, CAD, EPHX4, CHAF1A, CCNF, MCM10, ECT2, ZNF280A, CENPN, RTTN, C1QL4, GCSHP5, SIGMAR1, OSR1, NOC3L, ORC1, RNASEH2A, PEX14, EEF1E1P1, MRPS2,
CDC20P1, ESCO2, CHEK1, NUP155, TOP2A, FAM53A, TRAP1, TRAIP, SGO2, PMS2P10, EFTUD2, ZIC5, ULBP3, ATP5MF-PTCD1, CKAP2L, MCM2, CDCA8, CCNB2, FBXO5, OBP2A, E2F8, HSPA8P1, PEX10, WDR4, CENPE,
SKA1, GAS1, RP11-77K12.1, PANX2, MCM4, PRR11, RP11-78H18.2, DIAPH3, CDCA4, RP11-312J18.5, SMARCD2, PHF19, SASS6, CCNE1, RP11-575G13.2, RAD54B, GRK6, CENPA, CTA-313A17.3, KIFC1, ALDH7A1, LRWD1, UBQLN4, PHLDA1, CH17-264B6.4,
SPC24, BRINP3, PLOD1, ERCC2, CDC20, KHSRP, MSX2, CSPG5, STIL, ADAM11, PYGB, CDCA3, DKC1, SAE1, GABRD, CCDC102A, THSD1, GNRH1, GTSE1, WDHD1, PPM1G, OSR2, WDR12, NOC2L, EXO1,
RSU1P1, CDC25A, SPRY4, UTP14A, SRPK1, HNRNPAB, TICRR, SAA4, SAMD1, APOBEC3B, POLD2, NCCRP1, FAM86C2P, KNSTRN, ORAI1, LRRC26, C18orf54, TOP1MT, HROB, MELK, ARMC10P1, KIF23, AIFM1, BRCA2, TTLL12

Transcription factor: IRX5 (iroquois homeobox 5)
